carbohydrate metabolic disorder
Homo sapiens, DISEASES (Jensen lab), knowledge channel; confidence from 1 to 5

An inherited metabolic disorder that affect the catabolism and anabolism of carbohydrates.

Identifier: DOID:2978
Synonyms: carbohydrate metabolism, inborn error; carbohydrate metabolism, inborn errors; disorder of carbohydrate transport and metabolism; inborn carbohydrate metabolism disorder; inborn errors of carbohydrate metabolism
Parent terms: is a inherited metabolic disorder
Child terms with annotated genes: PHGDH deficiency (1); glycogen metabolism disorder (22); congenital disorder of deglycosylation (1); pentosuria (1); congenital sucrase-isomaltase deficiency (1); lactose intolerance (2); mucopolysaccharidosis (14); fucosidosis (1); glucosephosphate dehydrogenase deficiency (1); primary hyperoxaluria (3); glycoproteinosis (6); pyruvate decarboxylase deficiency (5); pyruvate carboxylase deficiency disease (1); glucose metabolism disease (107); fructose-1,6-bisphosphatase deficiency (1); congenital disorder of glycosylation (57); multiple carboxylase deficiency (2); Fructose Metabolism, Inborn Errors (1); Pyruvate Metabolism, Inborn Errors (80); Mannosidase Deficiency Diseases (2); galactosemia (3)

Genes annotated directly: confidence 5, MedlinePlus | confidence 4, UniProtKB-KW (37):
- ABCC8 (ATP binding cassette subfamily C member 8)
- AGL (amylo-alpha-1,6-glucosidase and 4-alpha-glucanotransferase)
- ALG12 (ALG12 alpha-1,6-mannosyltransferase)
- APPL1 (adaptor protein, phosphotyrosine interacting with PH domain and leucine zipper 1)
- BLK (BLK proto-oncogene, Src family tyrosine kinase)
- CCR5 (C-C motif chemokine receptor 5)
- CDKAL1 (CDKAL1 threonylcarbamoyladenosine tRNA methylthiotransferase)
- CEL (carboxyl ester lipase)
- COG5 (component of oligomeric golgi complex 5)
- CTLA4 (cytotoxic T-lymphocyte associated protein 4)
- DOLK (dolichol kinase)
- FOXP3 (forkhead box P3)
- G6PC1 (glucose-6-phosphatase catalytic subunit 1)
- GAA (alpha glucosidase)
- GBE1 (1,4-alpha-glucan branching enzyme 1)
- GCK (glucokinase)
- HNF1A (HNF1 homeobox A)
- HNF1B (HNF1 homeobox B)
- HNF4A (hepatocyte nuclear factor 4 alpha)
- IL2RA (interleukin 2 receptor subunit alpha)
- INS (insulin)
- IRS1 (insulin receptor substrate 1)
- KCNJ11 (potassium inwardly rectifying channel subfamily J member 11)
- KCNQ1 (potassium voltage-gated channel subfamily Q member 1)
- KLF11 (KLF transcription factor 11)
- NEUROD1 (neuronal differentiation 1)
- PAX4 (paired box 4)
- PDX1 (pancreatic and duodenal homeobox 1)
- PFKM (phosphofructokinase, muscle)
- PMM2 (phosphomannomutase 2)
- PTPN22 (protein tyrosine phosphatase non-receptor type 22)
- PYGL (glycogen phosphorylase L)
- PYGM (glycogen phosphorylase, muscle associated)
- SLC35A2 (solute carrier family 35 member A2)
- SLC37A4 (solute carrier family 37 member 4)
- SUMO4 (small ubiquitin like modifier 4)
- TCF7L2 (transcription factor 7 like 2)

Genes annotated directly: confidence 4, UniProtKB-KW (128):
STX5, SLC30A8, ATP6AP2, LDHA, SRD5A3, CAPN10, DPAGT1, CD38, MGAT2, SLC39A8, ALG11, STAT3, MANF, TBC1D4, RFX6, COG6, GCGR, COG2, MAPK8IP1, NUS1, COG8, DUT, BSCL2, EDEM3, MIA3,
PGAM2, B3GLCT, DPM1, FUT8, B4GALT1, SLC19A2, RFT1, STT3B, LIPE, ALDOA, MPDU1, PPARG, PTPRN2, PHKG2, UCP3, YIPF5, DHRSX, GSK3A, PHKA1, ATP6AP1, DPM2, MAFA, IFIH1, EPM2A, ADIPOQ,
PHKB, MAGT1, INSR, GYG1, ALMS1, GALNT2, DPM3, LEP, INPPL1, SLC35A1, MT-ND1, STT3A, BCAR1, GET4, WFS1, DMXL2, CELA2A, AKT2, PLAGL1, DYRK1B, CAMLG, ALG2, SSR4, UCP1, FCSK,
EIF2AK3, VMA12, AGPAT2, CISD2, ALG9-2, SLC16A13, TMEM165, DCAF17, MPI, PPP1R15B, PHKA2, ADRB3, COG3, VMA22, DDOST, PPP1R3A, PGM1, IER3IP1, ALG3, COG4, GYS1, PTF1A, COG7, ZFP57, LAMP2,
PCYT1A, GYS2, GLIS3, TRMT10A, ANGPTL8, CAD, ENO3, DNAJC3, RETN, ALG8, SLC2A4, CLPS, ALG6, ALG9, ENPP1, ALG1, MCF2L2, SLC35C1, CLEC16A, COG1, GSK3B, CAV1, ALG13, SH2B3, CAVIN1,
PRKAG2, PTPRN, SLC16A11

Genes annotated directly: confidence 5, MedlinePlus (34):
AGXT, ALDOB, BTD, DLAT, G6PD, GALE, GALK1, GALT, GLUD1, GRHPR, HADH, HLA-DQA1, HLA-DQB1, HLA-DRB1, HLCS, HOGA1, IGF2BP2, IL6, ITPR3, LCT, MCM6, MTNR1B, NGLY1, OAS1, PC,
PDHA1, PDHB, PDHX, PDP1, PGK1, SI, SLC16A1, TPI1, UCP2

Genes annotated directly: confidence 4, AmyCo (4):
APCS APOE HSPG2 IAPP

Further genes annotated to more specific terms (98):
DLD, MT-ND6, LIPT1, SERAC1, ECHS1, MRPL39, GNS, UQCRQ, MT-TI, NDUFS3, NDUFAF6, MYO5B, SUCLA2, MT-TW, FBXL4, BCS1L, MCOLN1, NDUFA11, MTFMT, MT-ND4, COX15, ETHE1, ARSB, GUSB, NDUFS4,
SUMF1, MT-CO3, NEU1, IDS, FOXRED1, NDUFS1, MAN2B1, HGSNAT, CPT1A, NDUFS2, TSFM, MANBA, NDUFV1, NARS2, POLG, MT-ATP6, STX3, TRMU, IARS2, AIFM1, GFM2, NDUFV2, TACO1, HYAL1, GFM1,
SURF1, MT-ND5, GALNS, PNPT1, HIBCH, NDUFAF5, GNPTG, NDUFA10, DCXR, LRPPRC, SLC19A3, PHGDH, SCO2, FARS2, PKLR, NDUFS7, IDUA, TTC19, NDUFA1, VPS33A, NDUFS8, NDUFAF2, COX10, NAGLU, SUCLG1,
MT-TK, PET100, COXFA4, SLC25A19, MT-TV, LIAS, NDUFA9, EARS2, MT-ND3, MT-ND2, GTPBP3, SDHA, PDSS2, SDHAF1, GLB1, NDUFA2, ARSK, NDUFA12, SGSH, GNPTAB, FUCA1, MT-TL1, TPK1
